# Atazanavir

Organism: Homo sapiens
Source: DSigDB
Evidence: approved drug, PubChem bioassay activity

Targets (4):
- AR (androgen receptor): Ratio Potency (uM) 24.85 uM
- SLCO1B1 (solute carrier organic anion transporter family member 1B1): IC50 1.4 uM
- SLCO1B3 (solute carrier organic anion transporter family member 1B3): IC50 0.4 uM
- SLCO2B1 (solute carrier organic anion transporter family member 2B1): IC50 5.2 uM
